OCUB-M
Homo sapiens, Enrichr library DepMap WG CRISPR Screens Sanger CellLines 2019

Set type: genes whose CRISPR knockout reduces the fitness of a cancer cell line
Resource: https://depmap.org/

Genes (351):
ATG9A, THOC6, CAPZA2, YY1, COX6B1, SFTA2, TIMM23, MRPL41, RNF8, SDHD, YTHDF2, NDUFS5, TOMM70, MRPL38, UBA6, PERP, CDK2, LIAS, CSNK2A1, TCEAL7, MIX23, UQCRC2, S100A7A, DCLRE1B, CNOT9,
NDUFS8, NDUFAB1, HSPD1, UQCRQ, NDUFA10, MRPS11, FOXK1, ZNF285, UGT1A8, DHX30, MTIF2, HEXIM1, FAM25A, KCTD10, METTL17, NDUFAF3, COX4I1, CSTA, CCNB1, MRPL37, CFAP20, ERBB2, NDUFB4, G3BP2, MCL1,
RIGI, NDUFAF4, MRPS25, MRPS26, AZI2, NSMCE2, PNISR, COX5A, PFDN1, OTUD5, BDP1, HSD17B10, MTPAP, MIMS1, PCDHA8, TMEM242, NDUFA8, NDUFA11, TWF1, NFU1, NDUFS7, HCCS, CAP1, SLC7A5, ZNF705D,
ARHGAP11A, CLASRP, C1D, MRPL35, TRMT10C, MRPL23, MIS18BP1, COX8A, ZIM3, PFN1, NDUFAF1, MBTPS2, DDX11, COXFA4, NDUFB7, BIRC6, NUP37, MTHFD1, CITED2, VNN2, MICOS10, SCAP, UQCRB, XRN1, PPP3CB,
TAS2R46, MRPS17, PIK3CA, GYPE, SRSF6, PDCL2, PQBP1, MRPL24, GFM1, AHCY, DLD, HAP1, CCDC152, SRP14, MRPL46, CENPT, NDUFA5, CCDC51, PDCD6IP, CD2AP, UBE2R2, RB1CC1, ROCK1, CMTR2, HSF2,
CPNE2, BOD1L1, RAB35, PFDN5, PRPF39, PPP1CA, CENATAC, RBM10, ZNF91, COX5B, BBS5, WDR46, AK4, MRPL21, DEFB4A, H3C15, KMT2D, ACTR3, UBE2S, NDUFC2, FCGR1A, COQ2, VPS26A, MCMDC2, DCP2,
YES1, TBL1XR1, ARPC1A, SDHB, MRPS34, TDG, NSMCE4A, PDS5A, AKTIP, MRPL53, ACIN1, MRPS18C, NDUFS2, INTS12, ZNF141, DDX51, MRGBP, COX10, LGALS9, PDCL3, UQCR10, GATB, ASPM, FAM133B, NDUFB8,
TUFM, MRPS35, ISCA2, MRPL43, TOMM7, SLC25A38, UBE2A, MRPL55, MRPS22, ZNF83, KIFBP, DEFB129, MRPS27, OGDH, TARS2, MRPL44, SARS2, EEF1G, OIP5, ATP5F1B, SNAP23, VRK1, DMAC2, ARID4B, CHD4,
TRNAU1AP, BIRC2, NDUFA1, KIF20A, WFDC9, MRPL27, IPO9, ANAPC15, PPP1R14B, ESCO1, TXNDC9, FIS1, MED26, GTF2H2, TFAP2A, RNF4, GADD45GIP1, NDUFS3, EIF3H, NXT1, FECH, MARCHF5, HDAC2, COX11, C1GALT1,
MRPS5, ISCA1, ENAH, MMGT1, FTH1, KRT8, MRPL17, ZNF273, ROMO1, SASS6, TIMM17A, KRTAP9-6, EIF4E2, PARS2, WAPL, CHORDC1, LARP7, STARD7, DEFB125, POLR2M, TMEM258, PPP1R15B, TRAF2, ITGB5, MRPL47,
NCKAP1, H3-3B, ARPC3, DNAI4, GTF3C3, MRPL28, CYCS, DDX3X, NDUFS1, TFB2M, ATP5PB, AKT1, MBTPS1, IPO7, NDUFA13, ARHGAP11B, SPIC, NOTCH2NLA, CIT, MRPS23, H2BC5, SLC38A2, FOXA1, PPP2CA, KIF14,
RWDD4, ZNF730, NUP58, EAPP, ERBB3, MRPL45, NSMCE3, NDUFA3, UROD, TADA2B, PDSS1, LUC7L2, NDUFA9, UQCRC1, CEP192, RPAIN, UBE2N, COX6C, PTCD3, SKP2, TIMMDC1, QRSL1, RTEL1, HMGN5, NDUFC1,
NDUFA6, H2BC12, H2AC12, MRPS6, DNM1L, NDUFV2, RAP1B, COX7C, MARS2, MRPS28, MRPL10, VPS37A, CIAO2A, MRPL39, FBLIM1, TLK2, NDUFB10, BPTF, SEC23B, LCE2B, CA5A, HUWE1, CDCA5, NDUFB11, KCTD9,
SPDEF, JMJD6, CS, EIF4G2, MTG2, LIPT1, CSDE1, DNAJA1, SUPT3H, ANLN, XAGE3, TRAIP, COQ4, MAP3K7, MRPS31, PFDN4, KRTAP9-2, FMC1-LUC7L2, STAG1, VPS13D, YARS2, MRPL11, ATP5F1C, SLC4A7, COA5,
PSMC5
